Organism: Homo sapiens
Source: Gene Ontology annotations
Aspect: cellular component
Evidence codes: IBA biological aspect of ancestor; IDA direct assay; NAS non-traceable author statement

Genes annotated directly (3):
- PMPCA: part of, IDA PMID:29301859; NAS PMID:32443488; IBA
- PMPCB: part of, IDA PMID:29301859; NAS PMID:32443488; IBA
- UQCRC1 (ubiquinol-cytochrome c reductase core protein 1): part of, IBA

GO term: mitochondrial processing peptidase complex
A protein complex consisting of a regulatory subunit (alpha-MPP) and a catalytic subunit (beta-MPP) that catalyzes the release of N-terminal targeting peptides from precursor proteins imported into the mitochondrion.
Identifier: GO:0017087
Parent terms: is a mitochondrial protein-containing complex; is a endopeptidase complex; part of mitochondrial matrix
